# histone H4R3 demethylase activity

Organism: Bos taurus
Source: Gene Ontology annotations
Aspect: molecular function
Evidence codes: IBA biological aspect of ancestor; ISS sequence or structural similarity

Catalysis of the removal of the methyl group from a modified arginine residue at position 3 of the histone H4 protein. This is a dioxygenase reaction that is dependent on Fe(II) and 2-oxoglutarate.

Genes annotated directly (1):
- JMJD6 (jumonji domain containing 6, arginine demethylase and lysine hydroxylase): enables, ISS; IBA

Identifier: GO:0033749
Synonyms: histone demethylase activity (H4-R3 specific); histone H4-methyl-arginine-3 demethylase activity; histone H4R3me demethylase activity
Parent terms: is a 2-oxoglutarate-dependent dioxygenase activity; is a histone H4 demethylase activity
